Organism: Homo sapiens
Source: ChEA3 tissue library, upper GI
Content: genes co-expressed with the factor in samples of this tissue

Co-expressed genes (300):
SEPTIN7P6, H2BP2, MRPL46, RPS10P14, RP1-34B20.4, FAM86B2, IRF4, POU5F1P5, AC007899.3, RP11-15H20.2, PF4V1, TPM3P4, RPL23AP34, AC021016.7, C1QTNF9, TAOK1, RPL39P18, PRAMEF1, RNF144A, HSPA8P16, RP4-777O23.3, CSPG4P10, NUTM2A, ACVRL1, RP4-758J24.4,
FAM182B, RAB27B, AP000925.2, RNF103, NUTM2B, CTA-268H5.9, AKAP13, RSU1P3, BMS1P2, ABC7-42418200C9.1, PDXDC2P, RP11-522B15.6, C1QTNF3-AMACR, HMCN2, AC090958.5, RP11-1280N14.3, DENND4A, DEXI, RP11-697N18.3, POLR1HASP, ARHGEF25, AC023283.1, ZNF410, AGAP10P, SMG1,
ZNF460, RP6-24A23.6, GS1-114I9.3, AC068279.3, UHRF2P1, CSPG4P11, AC005229.7, RP1-131F15.2, ZNF337, HMGN2P28, SLC22A25, OR2C3, PDXDC1, KIAA0040, PDPR, ITGAL, YTHDF3, RPL13P4, C8B, ANKRD50, CTC-471F3.5, RP11-606M12.1, TSPYL6, LRRC37A15P, NDUFAF4P3,
KRT8P46, ACTG1P10, RBBP4P2, CDIPTOSP, TTN, ABCB4, KRT18P7, XX-FW81066F1.2, ADH1A, MYH2, HCG9P5, FDPSP7, UBXN8, CTB-75G16.1, MYH7, H2BC10, SMOC1, TRIM17, CYP19A1, KDM4A, STAB2, RP11-100G15.12, LDHAL6B, PRR13P1, ORM1,
LMOD1, FGL1, RIOX1, RP11-23J9.7, HSD3BP5, ZBTB32, RP11-295P9.13, RP11-495P10.10, INPP5A, KRT18P60, PRSS51, IDO1, RP11-119D9.4, NXF4, UBE2L2, TANC2, CSPG4P13, ZNF729, IGBP1P1, SYNM, FAM90A12, PDPK2P, SERTM2, RP11-77K12.5, AC092835.2,
RP11-508N22.9, YAP1, RP11-346J10.2, SPDYE18, IGKV3OR2-268, CHRM1, ST3GAL1P1, EEF2K, PRICKLE2, ABCB1, RP11-274B21.2, STRIP1, PDE4DIP, HNRNPA1P7, RPSAP65, AC130709.1, IGKV2D-28, IL9RP3, ITPRIPL2, NEURL4, ENPP7P2, RP3-465N24.5, RP13-210D15.9, CTC-250P20.2, CADM3,
MYBPC1, TBC1D3B, RP11-403F21.4, AC004381.8, ZP3RP, ZNF705EP, KDM4B, RP11-453E17.3, CACNA1S, MRPS6P2, CCPG1, BMS1P3, RP11-274B21.13, UMOD, RP5-1173I20.1, RP11-885B4.2, PKD1L3, HAPSTR1, RP11-505K9.4, RP11-298C3.2, UBE2L4, CSPG4P5, CTD-2575K13.6, SIGLEC6, AC093724.2,
DEFB109B, GAPDHS, IGHGP, PCBP2P1, AGAP13P, GS1-259H13.13, BPIFB9P, CDRT15, MED28P7, GCSHP3, CTD-2547E10.6, AC027682.1, RP11-50E11.2, TUBA3D, TMSB4XP6, TRGV2, HPD, OR5BK1P, IGKV1D-33, FAM91A3P, RP11-305O4.2, FIGNL2, RP11-84A14.6, RP11-55J15.2, AP002884.2,
RP11-440I14.4, AC010642.2, RP11-104G3.2, RNY4P13, IGKJ4, IGKJ2, BEND3P3, IGKJ1, ZYG11B, TSSK1B, CPSF1P1, ZNF211, VWFP1, UOX, CERS6, RP11-403P17.5, ANKRD18EP, BMS1P7, GPR79P, CDRT15P1, RP11-69H7.2, RP11-419C5.2, RP11-141C7.5, RP3-511B24.5, HMGN2P38,
WDR24, CTD-2331H12.5, RP5-1065J22.4, PGBD4P3, AP005242.1, KRT18P57, HMGN2P36, FRG2KP, KRTAP5-2, CH17-478G19.2, CATSPERZ, PDZK1P1, OR10AB1P, GRIFIN, SFTA3, SIGLEC22P, RP11-690I21.3, CYP4F25P, DDIT4L, ZBTB45P1, NUP210P3, RP11-403I13.9, RP11-369J21.13, EHBP1, ENPP7P4,
OR5E1P, OR6F1, CPO, AC096579.13, ASS1P1, RP11-73B2.6, PPP1R2, RP11-303G3.6, RP11-236F9.2, SPTLC1P1, ADAM21, TUBA3E, AC007272.3, CTD-2313N18.7, ACOT6, CYP4A26P, CTD-2285G11.1, TRPV5, RP11-1036E20.7, PPP1R2P1, SAA4, ANKRD20A17P, XXBAC-BPG181B23.6, HHATL, SNX18P26,
OR6E1P, OR1H1P, IMPA1P1, OR52V1P, AL450992.6, ENPP7P1, RP11-1221G12.2, RP11-23J9.6, AQP2, TRBV27, TSSK2, CLDN34, C3orf80, AC010547.9, RP11-392E22.5, TMEM61, RP11-551L14.8, XXBAC-BPG32J3.20, NBPF5P, TRGV1, DPYS, C5orf67, EIF2AK3, RBMY2BP, RP11-193F5.4

Transcription factor: ZNF417 (zinc finger protein 417)
